Gene list: PMC5663521-oncotarget-08-83354-s007.xlsx-Sheet0-Supplementary Table 6 IPA Upstream Regulator Analysis For Genes Up-Regulated In BM-MSC Exposed To MLL ENL Leukemia
Species: Homo sapiens
Database: Enrichr library Rummagene signatures
Study: PMC5663521
Set type: gene sets mined from supplementary tables of open-access papers
Resource: https://rummagene.com/

Labelled up (272):
AHR, AR, ARID1A, ASB9, ATF4, BACH2, BCL11B, BCL3, BCL6, BCOR, BHLHA15, BMI1, BRD4, CARM1, CBFB, CBX1, CBX2, CBX5, CBX7, CCN5, CCND3, CDKN2A, CEBPA, CEBPB, CEBPE,
CERS2, CHUK, CNOT7, COMMD3-BMI1, CREBBP, CRTC1, CTNNB1, CXXC1, CYLD, DDIT3, DICER1, DLX2, DMTF1, DNASE1L3, DNMT3A, DNMT3B, ECSIT, EGR1, EGR2, EHF, ELF3, ELF4, ELF5, ELK1, EP300,
ERG, ESR1, ESR2, ETS1, ETV5, FANCA, FANCC, FANCE, FANCF, FANCG, FANCL, FGFR3, FOS, FOSL1, FOXF1, FOXL2, FOXM1, FOXO1, FOXP3, GABPA, GATA2, GATA3, GATA6, GFI1, GLI2,
GPS2, GTF2I, HDAC1, HDAC2, HDAC3, HDAC4, HDAC5, HDAC7, HEY1, HIF1A, HIVEP2, HNF1A, HNF4A, HOXA10, HOXA3, HOXA5, HOXA9, HOXC6, HOXD10, HR, HSF1, HTT, ICMT, ID1, ID2,
ID3, IGF2BP1, IKZF1, ING1, IPMK, IRF1, IRF2, IRF3, IRF4, IRF8, IRF9, JUN, JUNB, KLF10, KLF4, KLF6, LEF1, LIMD1, LRP8, MAF, MAML2, MAML3, MAP2K1, MBD2, MBD3,
MCRS1, MECOM, MECP2, MED1, MEF2C, MEF2D, MLLT3, MLX, MRTFA, MRTFB, MTA2, MYB, MYSM1, N4BP2L2, NAT8, NAT8B, NCOA2, NCOR2, NFATC1, NFATC2, NFATC3, NFATC4, NFE2L2, NFIL3, NFKB2,
NFKBIA, NFYA, NKX3-1, NOTCH1, NOTCH3, NPAS1, NR1D1, NR1D2, NR1H3, NR1H4, NR1I3, NR2E3, NR2F6, NR3C1, NR3C2, NR4A1, NR4A2, NR4A3, NUAK1, PAX5, PBX1, PCGF2, PGR, PLSCR1, POU2AF1,
POU2F1, POU2F2, POU4F3, PPARA, PPARD, PPARG, PPP2CA, PRAG1, PRDM1, PRKRA, PRMT5, PYCARD, RAD9A, RARA, RARB, RBCK1, RBFOX2, RBL1, RBPJ, REL, RELA, RELB, RORA, RUNX1, RUNX3,
S100A4, SALL2, SATB1, SGK1, SIN3B, SIRT1, SMAD3, SMAD4, SMAD5, SMAD7, SMARCA4, SMARCB1, SMARCC1, SOX11, SOX18, SOX2, SOX4, SP1, SP3, SPDEF, SPI1, SREBF1, SRF, STAT1, STAT2,
STAT3, STAT5A, STAT5B, STAT6, STK4, SUPT16H, SUPT5H, TAF4, TAF4B, TAL1, TARBP2, TARDBP, TBX2, TBX21, TCF12, TCF3, TCFL5, TFEC, THRB, TOPBP1, TP53, TP63, TP73, TRIM24, TSC22D3,
TWIST1, TWIST2, UBE3A, USF1, USP21, VDR, WT1, WWC1, YBX1, YEATS4, YWHAB, ZBED6, ZBTB20, ZBTB48, ZBTB49, ZBTB5, ZBTB7A, ZBTB7C, ZEB2, ZFP36, ZFPM1, ZNF652
